Organism: Rattus norvegicus
Source: Gene Ontology annotations
Aspect: biological process
Evidence codes: EXP inferred from experiment; IBA biological aspect of ancestor; IDA direct assay; IEA electronic annotation; IEP expression pattern; IMP mutant phenotype; ISO sequence orthology

Genes annotated directly (20):
- Slc17a7 (solute carrier family 17 member 7): involved in, IMP PMID:16815333
- Sh3gl1 (SH3 domain containing GRB2 like 1, endophilin A2): involved in, IMP PMID:22750032
- Vamp4 (vesicle-associated membrane protein 4): involved in, EXP PMID:26607000; IDA PMID:26607000; IMP PMID:26607000
- Snap91 (synaptosome associated protein 91): involved in, IMP PMID:18842885
- Bcl2l1 (Bcl2-like 1): involved in, IDA (occurs in hippocampal formation) PMID:23792689; IEP (occurs in hippocampal formation) PMID:23792689; IMP (occurs in hippocampal formation) PMID:23792689
- Syt7 (synaptotagmin 7): involved in, IDA (occurs in hippocampal formation) PMID:14532108; IMP (occurs in hippocampal formation) PMID:14532108
- Calm3 (calmodulin 3): involved in, IMP PMID:23792689; IEA
- Lrrk2 (leucine-rich repeat kinase 2): involved in, IBA; IEA; ISO
- Calm2 (calmodulin 2): involved in, IMP PMID:23792689; IEA
- Scamp5 (secretory carrier membrane protein 5): involved in, IDA PMID:25057210; IDA (occurs in hippocampal formation) PMID:25057210; IMP PMID:25057210; IMP (occurs in hippocampal formation) PMID:25057210
- Mylk (myosin light chain kinase): involved in, EXP (occurs in hippocampal formation) PMID:27062289; IDA (occurs in hippocampal formation) PMID:27062289; IMP (occurs in hippocampal formation) PMID:27062289
- Dnm1 (dynamin 1): involved in, IMP PMID:16648848
- Calm1 (calmodulin 1): involved in, IMP PMID:23792689; IEA
- Ppp3cc (protein phosphatase 3 catalytic subunit gamma): involved in, IDA (occurs in glutamatergic synapse; occurs in hippocampal formation) PMID:26627835; IDA (occurs in hippocampal formation) PMID:26627835; IMP (occurs in glutamatergic synapse; occurs in hippocampal formation) PMID:26627835; IMP (occurs in hippocampal formation) PMID:26627835
- Btbd9 (BTB domain containing 9): acts upstream of or within, ISO
- Picalm (phosphatidylinositol binding clathrin assembly protein): involved in, IMP PMID:18842885
- Snx9 (sorting nexin 9): involved in, IDA (occurs in hippocampal formation) PMID:17681954; IMP (occurs in hippocampal formation) PMID:17681954
- Ophn1 (oligophrenin 1): involved in, IDA (occurs in hippocampal formation) PMID:19481455; IMP (occurs in hippocampal formation) PMID:19481455
- Prkn (parkin RBR E3 ubiquitin protein ligase): involved in, IEA; ISO
- AABR07013776.1: involved in, IEA

Genes annotated directly: involved in, ISO (13):
Rock1 Cxadr Syt11 Dgkq Actb Rac1 Pip5k1c Kcnc3 Actg1l1 Actg1 Arpc3 Ppp3cb Park7

Further genes annotated to more specific terms (6):
- Dnm1l (dynamin 1-like)
- Nlgn1 (neuroligin 1)
- Tor1a (torsin family 1, member A)
- Ap2m1 (adaptor related protein complex 2 subunit mu 1)
- Abca13 (ATP binding cassette subfamily A member 13)
- Mff (mitochondrial fission factor)

GO term: regulation of synaptic vesicle endocytosis
Any process that modulates the frequency, rate or extent of synaptic vesicle endocytosis.
Identifier: GO:1900242
Parent terms: is a regulation of endocytosis; is a regulation of synaptic vesicle recycling
Regulates: regulates synaptic vesicle endocytosis
Child terms with annotated genes: negative regulation of synaptic vesicle endocytosis (1); positive regulation of synaptic vesicle endocytosis (13)
